Gene set: Human adenovirus 7 IVa2
Species: Homo sapiens
Database: Enrichr library Virus-Host PPI P-HIPSTer 2020
Set type: human proteins that interact, or are predicted to interact, with a virus or viral protein
Resource: http://phipster.org/

Genes (55):
ABCC5, TAP2, ABCA8, CHTF18, HSPA5, TRIM28, ABCA9, ATM, PIK3CA, SQSTM1, EZR, UBB, ABCG2, ABCG8, ABCC9, VCP, ABCA10, ABCC1, CFTR, ABCA1, TERF2, TK1, EGFR, SRC, ABCB11,
ABCC6, PSMD4, ABCA5, ABCA7, ABCA3, ABCA12, ABCC10, APP, TARS1, ABCC3, STAT1, RAD23B, ABCA6, ABCG5, GSK3B, NEDD8, EP300, CSNK2A1, ABCE1, ABCB5, UBD, CTNNB1, GRB2, SUMO1, SUMO2,
FN1, ESR1, BRCA1, TAP1, UBC
